Esr1 (estrogen receptor 1 (alpha))
Mus musculus, TFLink, small-scale evidence

Targets (55):
- Bmp2 (bone morphogenetic protein 2): chromatin immunoprecipitation assay, inferred by curator [GTRD, TRED, TRRUST]; PMID 12511606, 17202159, 29087512, 27924024
- Notch1 (notch 1): chromatin immunoprecipitation assay, inferred by curator [GTRD, TRED]; PMID 27924024, 17202159
- Jag1 (jagged 1): chromatin immunoprecipitation assay, inferred by curator [GTRD, TRED]; PMID 27924024, 17202159
- Pik3r1 (phosphoinositide-3-kinase regulatory subunit 1): chromatin immunoprecipitation assay, inferred by curator [GTRD, TRRUST]; PMID 29087512, 27924024, 11029009
- Slc2a4 (solute carrier family 2 (facilitated glucose transporter), member 4): chromatin immunoprecipitation assay, inferred by curator [GTRD, TRRUST]; PMID 16423895, 19366879, 29087512, 27924024
- Pparg (peroxisome proliferator activated receptor gamma): inferred by curator [TRRUST]; PMID 15068509, 29087512, 12421816
- Pou3f1 (POU domain, class 3, transcription factor 1): chromatin immunoprecipitation assay, inferred by curator [GTRD, TRRUST]; PMID 8948648, 29087512, 27924024
- Tac2 (tachykinin 2): chromatin immunoprecipitation assay, inferred by curator [GTRD, TRRUST]; PMID 14592957, 29087512, 27924024
- Lgals12 (lectin, galactose binding, soluble 12): inferred by curator [TRED]; PMID 17202159
- Isl1 (ISL1 transcription factor, LIM/homeodomain): chromatin immunoprecipitation assay, inferred by curator [GTRD, TRED]; PMID 27924024, 17202159
- Nell2 (NEL-like 2): inferred by curator [TRRUST]; PMID 20538601, 29087512
- Gal (galanin and GMAP prepropeptide): chromatin immunoprecipitation assay, inferred by curator [GTRD, TRED]; PMID 27924024, 17202159
- Igf1 (insulin-like growth factor 1): chromatin immunoprecipitation assay, inferred by curator [GTRD, TRRUST]; PMID 27924024, 29087512, 19920132
- Slc7a1 (solute carrier family 7 (cationic amino acid transporter, y+ system), member 1): chromatin immunoprecipitation assay, inferred by curator [GTRD, TRRUST]; PMID 12960079, 29087512, 27924024
- Nfe2l1 (nuclear factor, erythroid derived 2,-like 1): chromatin immunoprecipitation assay, inferred by curator [GTRD, TRRUST]; PMID 29087512, 27924024, 23892277
- Stat3 (signal transducer and activator of transcription 3): chromatin immunoprecipitation assay, inferred by curator [GTRD, TRRUST]; PMID 16627594, 29087512, 27924024
- Stat5a (signal transducer and activator of transcription 5A): chromatin immunoprecipitation assay, inferred by curator [GTRD, TRRUST]; PMID 29087512, 27924024, 11682624
- Grip1 (glutamate receptor interacting protein 1): chromatin immunoprecipitation assay, inferred by curator [GTRD, TRED]; PMID 27924024, 17202159
- Grin2d (glutamate receptor, ionotropic, NMDA2D (epsilon 4)): chromatin immunoprecipitation assay, inferred by curator [GTRD, TRED]; PMID 27924024, 17202159
- Esrra (estrogen related receptor, alpha): chromatin immunoprecipitation assay, inferred by curator [GTRD, TRRUST]; PMID 12960079, 29087512, 27924024
- F12 (coagulation factor XII (Hageman factor)): chromatin immunoprecipitation assay, inferred by curator [GTRD, TRRUST]; PMID 9794469, 29087512, 27924024
- Srebf1 (sterol regulatory element binding transcription factor 1): chromatin immunoprecipitation assay, inferred by curator [GTRD, TRRUST]; PMID 24277692, 29087512, 27924024
- Prl (prolactin): inferred by curator [TRED]; PMID 17202159
- Myc (Myc proto-oncogene, bHLH transcription factor): chromatin immunoprecipitation assay, inferred by curator [GTRD, TRRUST]; PMID 17095596, 29087512, 27924024
- Cyp19a1 (cytochrome P450, family 19, subfamily a, polypeptide 1): inferred by curator [TRRUST]; PMID 29087512, 19605792
- Mogs (mannosyl-oligosaccharide glucosidase): chromatin immunoprecipitation assay, inferred by curator [GTRD, TRED]; PMID 27924024, 17202159
- Fasl (Fas ligand): chromatin immunoprecipitation assay, inferred by curator [GTRD, TRRUST]; PMID 18418063, 29087512, 27924024
- Nrf1 (nuclear respiratory factor 1): chromatin immunoprecipitation assay, inferred by curator [GTRD, TRRUST]; PMID 29087512, 27924024, 23892277
- Ptgs1 (prostaglandin-endoperoxide synthase 1): chromatin immunoprecipitation assay, inferred by curator [GTRD, TRRUST]; PMID 29087512, 15705965, 27924024
- Ncoa2 (nuclear receptor coactivator 2): chromatin immunoprecipitation assay, inferred by curator [GTRD, TRED]; PMID 27924024, 17202159
- Avp (arginine vasopressin): inferred by curator [TRED]; PMID 17202159
- Th (tyrosine hydroxylase): inferred by curator [TRRUST]; PMID 19818101, 29087512
- Vegfa (vascular endothelial growth factor A): chromatin immunoprecipitation assay, inferred by curator [GTRD, TRRUST]; PMID 29087512, 18497067, 27924024
- Ltf (lactotransferrin): chromatin immunoprecipitation assay, inferred by curator [GTRD, TRED, TRRUST]; PMID 17202159, 29087512, 15525592, 27924024
- Nos2 (nitric oxide synthase 2, inducible): inferred by curator [TRED]; PMID 17202159
- Ggta1 (glycoprotein galactosyltransferase alpha 1, 3): chromatin immunoprecipitation assay, inferred by curator [GTRD, TRED]; PMID 27924024, 17202159
- Ccnd1 (cyclin D1): chromatin immunoprecipitation assay, inferred by curator [GTRD, TRRUST]; PMID 22521644, 17095596, 29087512, 27924024
- Tnfrsf11b (tumor necrosis factor receptor superfamily, member 11b (osteoprotegerin)): chromatin immunoprecipitation assay, inferred by curator [GTRD, TRED]; PMID 27924024, 17202159
- Cdkn1a (cyclin dependent kinase inhibitor 1A): chromatin immunoprecipitation assay, inferred by curator [GTRD, TRRUST]; PMID 20696891, 29087512, 27924024
- Tnfsf11 (tumor necrosis factor (ligand) superfamily, member 11): chromatin immunoprecipitation assay, inferred by curator [GTRD, TRED, TRRUST]; PMID 17202159, 29087512, 11356664, 27924024
- Abca1 (ATP-binding cassette, sub-family A member 1): chromatin immunoprecipitation assay, inferred by curator [GTRD, TRED]; PMID 27924024, 17202159
- Hgf (hepatocyte growth factor): chromatin immunoprecipitation assay, inferred by curator [GTRD, TRED]; PMID 27924024, 17202159
- Tac1 (tachykinin 1): chromatin immunoprecipitation assay, inferred by curator [GTRD, TRRUST]; PMID 14592957, 29087512, 27924024
- H19 (H19, imprinted maternally expressed transcript): inferred by curator [TRRUST]; PMID 29087512, 10442637
- Nr0b2 (nuclear receptor subfamily 0, group B, member 2): chromatin immunoprecipitation assay, inferred by curator [GTRD, TRED, TRRUST]; PMID 17202159, 25943116, 29087512, 27924024
- Mdm2 (MDM2 proto-oncogene): chromatin immunoprecipitation assay, inferred by curator [GTRD, TRED]; PMID 27924024, 17202159
- Egr1 (early growth response 1): chromatin immunoprecipitation assay, inferred by curator [GTRD, TRED]; PMID 27924024, 17202159
- Casp12 (caspase 12): chromatin immunoprecipitation assay, inferred by curator [GTRD, TRRUST]; PMID 19447924, 29087512, 27924024
- Rdh16 (retinol dehydrogenase 16): inferred by curator [TRED]; PMID 17202159
- Apoe (apolipoprotein E): chromatin immunoprecipitation assay, inferred by curator [GTRD, TRED]; PMID 27924024, 17202159
- Met (met proto-oncogene, receptor tyrosine kinase): chromatin immunoprecipitation assay, inferred by curator [GTRD, TRED]; inferred by curator [TRED]; PMID 27924024, 17202159
- Fos (Fos proto-oncogene, AP-1 transcription factor subunit): chromatin immunoprecipitation assay, inferred by curator [GTRD, TRRUST]; PMID 11726205, 29087512, 27924024
- Csk (c-src tyrosine kinase): chromatin immunoprecipitation assay, inferred by curator [GTRD, TRED]; PMID 27924024, 17202159
- Prkca (protein kinase C, alpha): inferred by curator [TRED]; PMID 17202159
- Pgr (progesterone receptor): chromatin immunoprecipitation assay, inferred by curator [GTRD, TRED]; PMID 27924024, 17202159
